# MCM10

Organism: Homo sapiens
Source: Enrichr library BioPlex 2017
Set type: proteins that physically interact with the named protein or belong to its complex
Resource: http://bioplex.hms.harvard.edu/

Genes (13):
- CACNG5 (calcium voltage-gated channel auxiliary subunit gamma 5)
- MCM4 (minichromosome maintenance complex component 4)
- APP (amyloid beta precursor protein)
- RELL2 (RELT like 2)
- TPH1 (tryptophan hydroxylase 1)
- IKZF5 (IKAROS family zinc finger 5)
- CAV3 (caveolin 3)
- TMEM171 (transmembrane protein 171)
- MCMBP (minichromosome maintenance complex binding protein)
- MCM6 (minichromosome maintenance complex component 6)
- MCM7 (minichromosome maintenance complex component 7)
- KLHL40 (kelch like family member 40)
- TEX264 (testis expressed 264, ER-phagy receptor)
